Relations of Homo sapiens ZFYVE16 in curated interaction databases, through Pathway Commons

ZFYVE16 interacts with AATK (IntAct/BioGRID) [PMID 35384245]; ACE2 (BioGRID) [PMID 34709727]; ANKFY1 (BioGRID) [PMID 34079125, 34761192]; APP (BioGRID) [PMID 21832049]; ATG9A (BioGRID) [PMID 34369648]; B3GAT1 (BioGRID) [PMID 34079125]; BET1 (IntAct/BioGRID) [PMID 29568061]; CAV1 (BioGRID) [PMID 34079125]; CBS (BioGRID) [PMID 34761192]; CC2D1A (BioGRID) [PMID 34761192]; CCNF (BioGRID) [PMID 36114006]; CDH1 (BioGRID) [PMID 25468996]; CFTR (IntAct) [PMID 36012204]; CLTA (BioGRID) [PMID 34079125]; DCAF15 (BioGRID) [PMID 31452512]; EEA1 (IntAct/BioGRID) [PMID 14613930, 29568061]; EGFR (IntAct/BioGRID) [PMID 34761192, 35384245]; EGLN3 (IntAct/BioGRID) [PMID 26972000]; ELP3 (BioGRID) [PMID 33961781]; EPHA4 (IntAct/BioGRID) [PMID 35384245]; EPHA5 (IntAct/BioGRID) [PMID 35384245]; EPHA7 (IntAct/BioGRID) [PMID 35384245]; EPHB2 (IntAct/BioGRID) [PMID 35384245]; FGFR1 (IntAct/BioGRID) [PMID 35384245]; FGFR2 (IntAct/BioGRID) [PMID 35384245].
ZFYVE16 interacts with FGFR4 (IntAct/BioGRID) [PMID 35384245]; FKBP15 (BioGRID) [PMID 34761192]; GJA1 (BioGRID) [PMID 34079125]; GJD3 (BioGRID) [PMID 34079125]; HDAC1 (BioGRID) [PMID 34709266]; HGS (BioGRID) [PMID 34761192]; IFITM1 (BioGRID) [PMID 34709727]; IFITM3 (BioGRID) [PMID 34709727]; KBTBD4 (BioGRID) [PMID 33417871]; KCNJ2 (IntAct) [PMID 32541000]; KCNK3 (IntAct) [PMID 36012204]; KDM1A (BioGRID) [PMID 34709266]; KRAS (BioGRID) [PMID 34079125]; LAMP1 (IntAct/BioGRID) [PMID 29568061]; LAMP2 (BioGRID) [PMID 34079125]; LAMP3 (BioGRID) [PMID 34079125]; LAMTOR1 (BioGRID) [PMID 34079125]; MED4 (IntAct/BioGRID) [PMID 25281560]; MTHFD1 (BioGRID) [PMID 34761192]; MYO6 (IntAct/BioGRID) [PMID 29467281]; NAA40 (BioGRID) [PMID 33916271]; PDCD6IP (BioGRID) [PMID 34761192]; PDGFRA (IntAct/BioGRID) [PMID 35384245]; PDGFRB (IntAct/BioGRID) [PMID 35384245]; PEF1 (BioGRID) [PMID 34761192].
ZFYVE16 interacts with PHF21A (BioGRID) [PMID 34709266]; PPP1CA (IntAct/BioGRID) [PMID 15231748, 26186194, 27880917, 28514442, 33961781]; PPP1CB (BioGRID) [PMID 34761192]; PPP1CC (IntAct/BioGRID) [PMID 26186194, 27880917, 28514442, 33961781]; PRDX3 (BioGRID) [PMID 34761192]; PRSS1 (BioGRID) [PMID 34761192]; PSMC3 (BioGRID) [PMID 22939629]; PTPN23 (IntAct/BioGRID) [PMID 27880917, 28675297, 34761192]; RAB11A (BioGRID) [PMID 37232246]; RAB25 (BioGRID) [PMID 37232246]; RAB4A (BioGRID) [PMID 34079125, 37232246]; RAB5A (BioGRID) [PMID 34079125]; RAB5C (BioGRID) [PMID 34079125]; RAB7A (BioGRID) [PMID 34432599]; RAB9A (IntAct/BioGRID) [PMID 29568061, 34079125]; RAC1 (BioGRID) [PMID 31871319]; RAC2 (BioGRID) [PMID 31871319]; RAC3 (BioGRID) [PMID 31871319]; RCOR1 (BioGRID) [PMID 34709266]; RECQL4 (BioGRID) [PMID 29229926]; RHOB (BioGRID) [PMID 34079125]; RHOG (BioGRID) [PMID 31871319]; RHOJ (BioGRID) [PMID 31871319]; RHOQ (BioGRID) [PMID 31871319]; RHOU (BioGRID) [PMID 31871319].
ZFYVE16 interacts with RNF11 (IntAct/BioGRID) [PMID 15231748]; RNF43 (BioGRID) [PMID 34702444]; RPS27A (BioGRID) [PMID 34761192]; SNX29 (BioGRID) [PMID 34761192]; SPTAN1 (IntAct/BioGRID) [PMID 30021884]; STAM2 (BioGRID) [PMID 34761192]; STX6 (BioGRID) [PMID 34079125]; STX7 (BioGRID) [PMID 34079125]; TFRC (BioGRID) [PMID 34709727]; TGOLN2 (IntAct/BioGRID) [PMID 29568061]; TIPARP (BioGRID) [PMID 35439318]; TOLLIP (BioGRID) [PMID 33545068]; TOM1 (BIND/IntAct/BioGRID) [PMID 14613930, 33961781, 34761192]; TP53 (BioGRID) [PMID 29653964]; TRIM67 (BioGRID) [PMID 36215168]; TSG101 (BioGRID) [PMID 34761192]; UBAP1 (BioGRID) [PMID 34761192]; UBC (BioGRID) [PMID 34761192]; UCHL1 (BioGRID) [PMID 34761192]; VCL (BioGRID) [PMID 34079125]; VPS28 (BioGRID) [PMID 34761192]; VPS37A (BioGRID) [PMID 34761192]; ZFYVE9 (BioGRID) [PMID 34761192].